Organism: Drosophila melanogaster
Source: Alliance of Genome Resources curated wild-type expression

Genes expressed here (22):
- FMRFa (FMRFamide): (adult stage, in situ reporter) PMID:10512977
- Dh31 (Diuretic hormone 31): (adult stage, in situ reporter)
- Dh44 (Diuretic hormone 44): (adult stage, in situ reporter)
- ccb (central complex broad): (adult stage, in situ reporter) PMID:24605774
- Vmat (Vesicular monoamine transporter): (adult stage, in situ reporter)
- VGlut (Vesicular glutamate transporter): (adult stage, in situ reporter) PMID:22361394
- 5-HT1B (5-hydroxytryptamine (serotonin) receptor 1B): (adult stage, in situ reporter) PMID:21818550
- GABA-B-R2 (metabotropic GABA-B receptor subtype 2): (adult stage, immunohistochemistry) PMID:22361394; (adult stage, in situ reporter) PMID:22361394
- Ir94e (Ionotropic receptor 94e): (adult stage, in situ reporter)
- Gfrl (Glial cell line-derived neurotrophic family receptor-like): (adult stage, in situ reporter)
- DAT (Dopamine transporter): (adult stage, in situ reporter)
- 5-HT7 (5-hydroxytryptamine (serotonin) receptor 7): (adult stage, in situ reporter) PMID:21674056; (adult stage, in situ reporter) PMID:22361394; 1 more
- Ets96B (Ets96B): (adult stage, in situ reporter)
- gce (germ cell-expressed bHLH-PAS): (adult stage, in situ reporter) PMID:28522854
- CG1640 (uncharacterized protein): (adult stage, in situ reporter)
- mGluR (metabotropic Glutamate Receptor): (adult stage, immunohistochemistry) PMID:22361394
- hec (hector): (adult stage, in situ reporter) PMID:22140564
- Spn (Spinophilin): (adult stage, in situ reporter)
- Met (Methoprene-tolerant): (adult stage, in situ reporter) PMID:28522854
- dnc (dunce): (adult stage, in situ reporter)
- Tbh (Tyramine beta hydroxylase): (adult stage, in situ reporter)
- smash (smallish): (adult stage, in situ reporter)

Structure: bulb
A bilaterally paired synaptic neuropil domain located lateral to the ellipsoid body and anterior lateral to the fan-shaped body. It contains 80 microglomeruli characterized by their granular texture. It is formed primarily by the collateral arborizations of neuronal fibers that project to the ellipsoid body and by the terminals of the fibers projecting from the anterior optic tubercle and other neuropils.
Identifier: FBbt:00003682
Synonyms: BU; isthmus; Lat Tri; lateral triangle; ltr
Parent terms: is a synaptic neuropil domain; part of lateral complex
